GO term: homogentisate 1,2-dioxygenase activity
Species: Pseudomonas aeruginosa PAO1
Database: Gene Ontology annotations
Description: Catalysis of the reaction: homogentisate + O2 = 4-maleylacetoacetate + H+.
Identifier: GO:0004411
Parent terms: is a oxidoreductase activity, acting on single donors with incorporation of molecular oxygen, incorporation of two atoms of oxygen
Aspect: molecular function
Evidence codes: IBA biological aspect of ancestor; IEA electronic annotation

Genes annotated directly (1):
- hmgA (homogentisate 1,2-dioxygenase): enables, IEA; IBA
